Organism: Homo sapiens
Source: Harmonizome
curated annotations of genes with biological processes

## growth plate cartilage development
The process whose specific outcome is the progression of the cartilage that will provide a scaffold for mineralization of endochondral bones as they elongate or grow. (Gene Ontology, GO_0003417)
Genes: NPPC

## regulation of natural killer cell degranulation
Any process that modulates the frequency, rate, or extent of natural killer cell degranulation. (Gene Ontology, GO_0043321)
Genes: AP1G1, CD160, HLA-F, KLRC2, LAMP1

## regulation of t-circle formation
Genes: ERCC1, RTEL1, SLX1A, SLX4, TERF2, XRCC5

## galactolipid catabolic process
The chemical reactions and pathways resulting in the breakdown of galactolipids, any glycolipid containing one of more residues of galactose and/or N-acetylgalactosamine. (Gene Ontology, GO_0019376)
Genes: GALC, GBA3, PNLIPRP2

## interleukin-11-mediated signaling pathway
A series of molecular signals initiated by the binding of interleukin-11 to a receptor on the surface of a cell, and ending with regulation of a downstream cellular process, e.g. transcription. (Gene Ontology, GO_0038154)
Genes: IL11, IL11RA, IL6ST, JAK1, STAT3

## response to mycotoxin
Any process that results in a change in state or activity of a cell or an organism (in terms of movement, secretion, enzyme production, gene expression, etc.) as a result of a mycotoxin stimulus. A mycotoxin is a toxic chemical substance produced by fungi. (Gene Ontology, GO_0010046)
Genes: CERS1

## dolichyl diphosphate biosynthetic process
The chemical reactions and pathways resulting in the formation of dolichyl diphosphate, a diphosphorylated dolichol derivative. (Gene Ontology, GO_0006489)
Genes: DHDDS, DOLK, DOLPP1, NUS1, SRD5A3

## lysophospholipid transport
The directed movement of phospholipids into, out of or within a cell, or between cells, by means of some agent such as a transporter or pore. A lysophospholipid is a phospholipid that lacks one of its fatty acyl chains; it is an intermediate formed during digestion of dietary and biliary phospholipids. (Gene Ontology, GO_0051977)
Genes: MFSD2A, PLA2G10, SPNS1

## response to trichostatin A
Any process that results in a change in state or activity of a cell or an organism (in terms of movement, secretion, enzyme production, gene expression, etc.) as a result of a trichostatin A stimulus. (Gene Ontology, GO_0035983)
Genes: MEF2C

## mitophagy by internal vacuole formation
Genes: SPATA18

## ductus arteriosus closure
The morphogenesis process in which the ductus arteriosus changes to no longer permit blood flow after birth. The ductus arteriosus is the shunt between the aorta and the pulmonary artery which allows blood to bypass the fetus' lungs. (Gene Ontology, GO_0097070)
Genes: FOXF1, HPGD, STRA6, TFAP2B

## meiotic strand invasion
Genes: PSMC3IP

## response to bleomycin
Genes: DDX11, TIMELESS

## elastin biosynthetic process
The chemical reactions and pathways resulting in the formation of elastin, a fibrous glycoprotein found in elastic tissues such as the walls of arteries. (Gene Ontology, GO_0051542)
Genes: ATP7A

## regulation of GABA-A receptor activity
Genes: SHISA7

## ammonium import across plasma membrane
Genes: AQP8

## otic vesicle development
The process whose specific outcome is the progression of the otic vesicle over time, from its formation to the mature structure. The otic vesicle is a transient embryonic structure formed during development of the vertebrate inner ear. (Gene Ontology, GO_0071599)
Genes: AHI1, PAX8

## positive regulation of catecholamine metabolic process
Any process that activates or increases the frequency, rate or extent of the chemical reactions and pathways involving catecholamine. (Gene Ontology, GO_0045915)
Genes: HPRT1

## enucleate erythrocyte differentiation
The process in which a myeloid precursor cell acquires specialized features of an erythrocyte without a nucleus. An example of this process is found in Mus musculus. (Gene Ontology, GO_0043353)
Genes: CEBPG, ID2, TSPO2

## indole-containing compound biosynthetic process
The chemical reactions and pathways resulting in the formation of compounds that contain an indole (2,3-benzopyrrole) skeleton. (Gene Ontology, GO_0042435)
Genes: AANAT, ASMT, DDC, TPH1

## D-serine metabolic process
The chemical reactions and pathways involving D-serine, the D-enantiomer of serine, i.e. (2R)-2-amino-3-hydroxypropanoic acid. (Gene Ontology, GO_0070178)
Genes: DAO, SRR

## nuclear migration along microtubule
Genes: TMEM201

## regulation of homocysteine metabolic process
Any process that modulates the frequency, rate or extent of the chemical reactions and pathways involving homocysteine, the amino acid alpha-amino-gamma-mercaptobutanoic acid. (Gene Ontology, GO_0050666)
Genes: BHMT

## negative regulation of catecholamine metabolic process
Any process that stops, prevents, or reduces the frequency, rate or extent of the chemical reactions and pathways involving catecholamine. (Gene Ontology, GO_0045914)
Genes: ITGAM, ITGB2, NT5DC2

## dADP metabolic process
The chemical reactions and pathways involving dADP, deoxyadenosine diphosphate (2'-deoxyadenosine 5'-diphosphate). (Gene Ontology, GO_0046056)
Genes: AK5, NUDT18

## positive regulation of central tolerance induction
Any process that activates or increases the frequency, rate, or extent of central tolerance induction. (Gene Ontology, GO_0002648)
Genes: FOXJ1

## regulation of phagosome maturation
Genes: CLN3, PLA2G5, SYT12

## interleukin-17A-mediated signaling pathway
Genes: IL17F, IL17RA, IL17RC, MAP3K7, TRAF3IP2, TRAF6

## response to interleukin-9
Any process that results in a change in state or activity of a cell or an organism (in terms of movement, secretion, enzyme production, gene expression, etc.) as a result of an interleukin-9 stimulus. (Gene Ontology, GO_0071104)
Genes: CITED1, JAK3

## sensory perception of cold stimulus
Genes: GRIK5


Collection: GO Biological Process Annotations 2025
